Set: RARB
Species: Homo sapiens
Database: Harmonizome dataset Pathway Commons Protein-Protein Interactions
Description: retinoic acid receptor, beta. This gene encodes retinoic acid receptor beta, a member of the thyroid-steroid hormone receptor superfamily of nuclear transcriptional regulators. This receptor localizes to the cytoplasm and to subnuclear compartments. It binds retinoic acid, the biologically active form of vitamin A which mediates cellular signalling in embryonic morphogenesis, cell growth and differentiation. It is thought that this protein limits growth of many cell types by regulating gene expression. The gene was first identified in a hepatocellular carcinoma where it flanks a hepatitis B virus integration site. Alternate promoter usage and differential splicing result in multiple transcript variants. [provided by RefSeq, Mar 2014] (NCBI Entrez Gene Database, 5915)
Link: http://www.ncbi.nlm.nih.gov/gene/5915
Set type: interacting protein
Association: protein-protein associations from low-throughput or high-throughput protein-protein interaction data
Measurement: association by data aggregation

Genes (37):
SRP14, PPP1R7, CEBPB, SMAD2, NCOR2, RARG, ASXL1, MAP6, HR, CCNH, HNF1A, PIP5K1A, PSMC5, AKT1, SRC, PNRC1, RARA, MAPK1, XPO5, PRKD2, PDCD2L, MAPK14, RXRG, NCOA1, ZNF423,
NCOA3, EIF3I, RXRB, RXRA, PLOD2, CEBPA, HACE1, NR4A2, GATA3, MORF4L2, MAPK3, ITGB1BP2
